Organism: Homo sapiens
Source: Harmonizome
Protein domains predicted for gene products based on sequence similarity to known domain signatures

## UbiE/COQ5 methyltransferase, conserved site
Genes: COQ5, RRP8

## ERV/ALR sulfhydryl oxidase domain
Genes: GFER, QSOX1, QSOX2

## Threonine synthase-like
Genes: THNSL1, THNSL2

## BRCA1, serine-rich domain
Genes: BRCA1

## Mitochondrial outer membrane transport complex protein, metaxin
Genes: MTX3

## Beta-defensin 129
Genes: DEFB129

## Toll-like receptor 4
Genes: TLR4

## Nitroreductase-like
Genes: IYD

## Thyroid peroxidase
Genes: TPO

## Fatty acid transport protein 4
Genes: SLC27A4

## Helix-turn-helix DNA-binding domain of Spt6
Genes: SUPT6H

## Meprin alpha/beta subunit
Genes: MEP1A, MEP1B

## Deoxyribonuclease, TatD-related, conserved site
Genes: TATDN1, TATDN2

## Fructose-1,6-bisphosphatase, active site
Genes: FBP1, FBP2

## Meiotic nuclear division protein 1
Genes: MND1

## Domain of unknown function DUF676, lipase-like
Genes: FAM135A, FAM135B

## Cytoplasmic tyrosine-protein kinase BMX
Genes: BMX

## Condensin subunit 1
Genes: NCAPD2

## Hydroxymethylglutaryl-CoA synthase, eukaryotic
Genes: HMGCS1, HMGCS2

## Histone deacetylase complex, SAP18 subunit
Genes: SAP18

## Plasma alpha-L-fucosidase
Genes: FUCA2

## Alpha-2-macroglobulin RAP, C-terminal
Genes: LRPAP1

## G protein-coupled receptor 55 orphan
Genes: GPR55

## Maf-like protein
Genes: ASMTL

## Agenet-like domain
Genes: FMR1, FXR1, FXR2

## Voltage-dependent calcium channel, P/Q-type, alpha-1 subunit
Genes: CACNA1A

## Double-strand recombination repair protein, Mei5-like
Genes: SFR1

## Thymidylate synthase
Genes: TYMS

## FAM91, N-terminal domain
Genes: FAM91A1

## Mitofusin family
Genes: MFN1, MFN2


Collection: InterPro Predicted Protein Domain Annotations
